Organism: Gallus gallus
Source: Gene Ontology annotations
Aspect: molecular function
Evidence codes: IEA electronic annotation

Genes annotated directly (1):
- HSD17B12 (hydroxysteroid (17-beta) dehydrogenase 12): enables, IEA

GO term: very-long-chain 3-oxoacyl-CoA reductase activity
Catalysis of the reaction: a very-long-chain (3R)-3-hydroxyacyl-CoA + NADP+ = a very-long-chain 3-oxoacyl-CoA + H+ + NADPH. This reaction is the second (reduction) step of the four-step fatty acid elongation cycle in the endoplasmic reticulum that extends fatty acids of C-16 or longer with an additional 2-C unit.
Identifier: GO:0141040
Parent terms: is a oxidoreductase activity, acting on the CH-OH group of donors, NAD or NADP as acceptor
